Moderately reduced visual acuity
Homo sapiens, Human Phenotype Ontology gene annotations

Moderate reduction of the ability to see. On the 6m visual acuity scale, moderate reduction is defined as less than 6/18 but at least 6/60. On the 20ft visual acuity scale, moderate reduction is defined as less than 20/70 but at least 20/200. On the decimal visual acuity scale, moderate reduction is defined as less than 0.3 but at least 0.1.

Identifier: HP:0030515
Synonyms: Moderate reduction in visual acuity; Moderate vision loss; Moderate visual impairment; Moderate visual loss
Parent terms: is a Reduced visual acuity

Genes with this phenotype in their diseases (15):
- AHR (aryl hydrocarbon receptor): foveal hypoplasia 3 (OMIM:620958, 2/3)
- TMEM216 (transmembrane protein 216): retinitis pigmentosa 98 (OMIM:620996, 10/10)
- PIGA (phosphatidylinositol glycan anchor biosynthesis class A): multiple congenital anomalies-hypotonia-seizures syndrome 2 (OMIM:300868, 1/1)
- CNGB3 (cyclic nucleotide gated channel subunit beta 3): achromatopsia 3 (OMIM:262300, 3/3)
- FDXR (ferredoxin reductase): multiple mitochondrial dysfunctions syndrome 9B (OMIM:620887, 2/2)
- LRP5 (LDL receptor related protein 5): Osteoporosis-pseudoglioma syndrome (ORPHA:2788, very rare)
- OTX2 (orthodenticle homeobox 2): syndromic microphthalmia type 5 (OMIM:610125, 1/5)
- PPIB (peptidylprolyl isomerase B): Autosomal dominant optic atrophy, classic form (ORPHA:98673, frequent)
- IMPG1 (interphotoreceptor matrix proteoglycan 1): vitelliform macular dystrophy 4 (OMIM:616151, 5/8)
- DNM1L (dynamin 1L): Autosomal dominant optic atrophy, classic form (ORPHA:98673, frequent)
- IMPG2 (interphotoreceptor matrix proteoglycan 2): vitelliform macular dystrophy 5 (OMIM:616152, 1/2)
- CFAP20 (cilia and flagella associated protein 20): retinitis pigmentosa 107 (OMIM:621587, 1/1)
- RAC1 (Rac family small GTPase 1): Microcephaly-corpus callosum and cerebellar vermis hypoplasia-facial dysmorphism-intellectual disability syndrome (ORPHA:500159, occasional)
- OPA1 (OPA1 mitochondrial dynamin like GTPase): Autosomal dominant optic atrophy, classic form (ORPHA:98673, frequent)
- RPGRIP1 (RPGR interacting protein 1): cone-rod dystrophy 13 (OMIM:608194, 8/14); Leber congenital amaurosis 6 (OMIM:613826, 2/2)
